Organism: Homo sapiens
Source: miEAA, miRTarBase mature

microRNAs (16):
hsa-miR-371a-5p hsa-miR-3613-3p hsa-miR-592 hsa-miR-501-5p hsa-miR-373-5p hsa-miR-328-3p hsa-miR-5692a hsa-miR-362-5p hsa-miR-371b-5p hsa-miR-616-5p hsa-miR-500b-5p hsa-miR-34c-3p hsa-miR-372-5p hsa-miR-1288-5p hsa-miR-7106-3p hsa-miR-581

microRNA set: DCDC2
